Organism: Escherichia coli K-12
Source: Gene Ontology annotations
Aspect: molecular function
Evidence codes: IBA biological aspect of ancestor; IDA direct assay; IEA electronic annotation

Genes annotated directly (4):
- sdaC (L-serine:H(+) symporter): enables, IEA
- sstT (serine/threonine:Na(+) symporter): enables, IEA
- tdcC (threonine/serine:H(+) symporter TdcC): enables, IEA
- yddG: enables, IDA PMID:27281193; IBA

Genes annotated directly: enables, IBA (13):
- argO (L-arginine exporter)
- artM (L-arginine ABC transporter membrane subunit ArtM)
- eamB (cysteine/O-acetylserine exporter EamB)
- gltJ (glutamate/aspartate ABC transporter membrane subunit GltJ)
- gltK (glutamate/aspartate ABC transporter membrane subunit GltK)
- lysP (lysine:H(+) symporter)
- mmuP (S-methyl-L-methionine transporter)
- proY (putative transporter ProY)
- rhtC (L-threonine exporter)
- yahN
- yhdX (putative ABC transporter membrane subunit YhdX)
- yhdY (putative ABC transporter membrane subunit YhdY)
- yjeM (putative transporter YjeM)

Further genes annotated to more specific terms (46):
livG, livH, artP, cycA, thrP, gltS, cyuP, lysO, bcr, metN, cadB, tcyN, yhdZ, livM, metI, ydgI, rhtA, tcyJ, hisP, yjeH, tcyP, tcyL, proP, livF, brnQ,
dauA, glnP, alaE, hisQ, gltL, putP, gltP, cydD, aroP, yaaJ, gabP, leuE, adiC, dctA, dsdX, mtr, frlA, rhtB, potE, cydC, glnQ

GO term: amino acid transmembrane transporter activity
Enables the transfer of amino acids from one side of a membrane to the other. Amino acids are organic molecules that contain an amino group and a carboxyl group.
Identifier: GO:0015171
Synonyms: amino acid permease activity
Parent terms: is a transmembrane transporter activity
Child terms with annotated genes: amino acid:monoatomic cation symporter activity (7); acidic amino acid transmembrane transporter activity (2); basic amino acid transmembrane transporter activity (5); neutral L-amino acid transmembrane transporter activity (21); L-amino acid transmembrane transporter activity (40); gamma-aminobutyric acid transmembrane transporter activity (1); ABC-type amino acid transporter activity (10); D-amino acid transmembrane transporter activity (4); arginine:ornithine antiporter activity (1); arginine:agmatine antiporter activity (1); methionine transmembrane transporter activity (3); lysine:cadaverine antiporter activity (1)
